Organism: Homo sapiens
Source: Enrichr library Rummagene transcription factors
Set type: gene sets mined from supplementary tables of open-access papers
Resource: https://rummagene.com/

Genes (42):
- AK2 (adenylate kinase 2)
- CBR1 (carbonyl reductase 1)
- CD101 (CD101 molecule)
- CIAO2A (cytosolic iron-sulfur assembly component 2A)
- COLGALT1 (collagen beta(1-O)galactosyltransferase 1)
- COPZ1 (coat protein complex I subunit zeta 1)
- COX15 (cytochrome c oxidase assembly factor COX15)
- DDX60 (DExD/H-box helicase 60)
- FAM111A (FAM111 trypsin like peptidase A)
- FGD2 (FYVE, RhoGEF and PH domain containing 2)
- GIMAP4 (GTPase, IMAP family member 4)
- GLG1 (golgi glycoprotein 1)
- HCK (HCK proto-oncogene, Src family tyrosine kinase)
- HCLS1 (hematopoietic cell-specific Lyn substrate 1)
- HDAC9 (histone deacetylase 9)
- INPP4A (inositol polyphosphate-4-phosphatase type I A)
- MCCC2 (methylcrotonyl-CoA carboxylase subunit 2)
- MKKS (MKKS centrosomal shuttling protein)
- MNDA (myeloid cell nuclear differentiation antigen)
- MX1 (MX dynamin like GTPase 1)
- MX2 (MX dynamin like GTPase 2)
- NAGK (N-acetylglucosamine kinase)
- NFE2L3 (NFE2 like bZIP transcription factor 3)
- NHSL2 (NHS like 2)
- OSTM1 (osteoclastogenesis associated transmembrane protein 1)
- PARP1 (poly(ADP-ribose) polymerase 1)
- PCNA (proliferating cell nuclear antigen)
- PRMT2 (protein arginine methyltransferase 2)
- PUDP (pseudouridine 5'-phosphatase)
- PYHIN1 (pyrin and HIN domain family member 1)
- RBL2 (RB transcriptional corepressor like 2)
- RHBDD1 (rhomboid domain containing 1)
- SIRAL1 (SIR2 antiphage like 1)
- SLAMF7 (SLAM family member 7)
- SMC1A (structural maintenance of chromosomes 1A)
- SMCO4 (single-pass membrane protein with coiled-coil domains 4)
- STAT6 (signal transducer and activator of transcription 6)
- STX7 (syntaxin 7)
- TM7SF3 (transmembrane 7 superfamily member 3)
- TMBIM4 (transmembrane BAX inhibitor motif containing 4)
- TMEM131L (transmembrane 131 like)
- TRPV2 (transient receptor potential cation channel subfamily V member 2)

Gene set: PMC9746818-jciinsight-7-152886-s077.pdf-10-ENSG00000141510 TP53
Study: PMC9746818
